Organism: Homo sapiens
Source: Orphanet rare diseases and associated genes

Associated genes (1):
- IL11RA (interleukin 11 receptor subunit alpha): disease-causing germline mutation(s) (loss of function), PMID:21741611

Disease: Craniosynostosis-dental anomalies
A rare syndromic craniosynostosis characterized by premature fusion of multiple or all calvarial sutures (resulting in variable abnormal shape of the head), midface hypoplasia, delayed and ectopic tooth eruption and supernumerary teeth. Associated facial dysmorphism includes proptosis, hypertelorism, beaked nose, and relative prognathism. Variable digital anomalies (e.g. finger and/or toe syndactyly, clinodactyly), short stature, cognitive and/or motor delay, high palate, ear deformity and conductive hearing loss have also been reported.
Identifier: ORPHA:284149
Parent terms: is a Syndromic craniosynostosis; is a Malformation syndrome with odontal and/or periodontal component; is a Genetic malformation syndrome with odontal and/or periodontal component
